RARB (retinoic acid receptor beta)
Homo sapiens, ChEA3 tissue library, prostate

Content: genes co-expressed with the factor in samples of this tissue

Co-expressed genes (300):
NONOP2 HTR2B LY75 IL1R2 HNMT UBE2FP1 OXER1 SLC40A1 TACR1 LYG1 CLEC4F RPL31P20 RBM44 FTOP1 DNAJC19P5 RFX8 ZPBP2 CXCR2P1 SLC23A3 RP11-694I15.7 ANKRD53 CCR5 ESPNL GGNBP1 ASPRV1
WDSUB1 TNFAIP6 NDUFAF4P3 IRF2 GPR75 SLC6A1 M1AP XXCOS-LUCA11.5 GJC2 ABCG5 SF3B1 TRAF3IP3 OR7E91P CFH TTC21A ECEL1 LYST B3GNT7 RMDN2 RHBDD1 GCKR ICOS CCR3 GPR55 VILL
INPP1 PJVK RP13-512J5.1 NLRC4 ADGRF3 ZNF501 AC097359.2 ZNF502 REV1 UCN RP11-366M4.11 RP11-111H13.1 HYAL1 AP000705.8 IL36R FCRLA QPCT MED28P3 NRP2 POMC FMO3 SESTD1 VIT CDK15 CATSPERE
RP11-724O16.1 RUNX2 CCRL2 CLK1 FAM78B PLB1 ANKAR CIMIP2C FCF1P2 MAP3K19 PP2D1 NRADDP AC114812.9 ACVR2A KRT8P15 CCNT2 RPSAP18 SLC14A1 HOXD3 SNTG2 GRHL1 AC008074.5 RHOQ CYS1 ACVR1
AC007283.4 MTND5P25 MUC20 COL6A6 MRPS18AP1 KCNK2 HOXD1 GHRL HOXD4 CPO COLQ AC090958.5 SP140 CX3CR1 SLAMF1 RP11-401N16.2 MTND5P27 CD207 ACMSD FAHD2CP CRYBA2 RP11-488L18.3 DRC1 TMEM81 HMGB1P31
CTLA4 RASSF5 AC093162.5 DPT CCR2 SERTAD4 HMGB1P3 MPZ DNAJC27 MAP10 CMTM8 UNC50 HAAO POLHP1 ZNF90P1 EFHD1 BACH2 TLR5 TNN AL513523.1 AL513523.2 CCR1 CAPN8 RP11-456P18.2 RUFY4
RP11-348H3.2 ARHGEF33 LYPD6B FASLG AC079807.3 AC006461.2 AC006011.4 RP11-739N20.3 GALNT5 NEURL3 EPC2 SNX25P1 MTND5P8 RP11-29H23.6 MTND4P23 ACVR1C VAX2 RP11-290P14.2 LYG2 DMRTC2 GAB1 SRSF7 SLC22A14 RNF103 RNF149
CRACDL OR2L13 SLC9C1 RP11-289A15.1 TPMTP2 KLHDC8A ZAP70 SPMIP3 MATN3 MTND3P2 AC108463.2 PRKCE RP11-565J7.1 AC094019.4 FAM228A C3orf86P CALCRL MTATP6P26 KLF11 RAPGEF4 MIX23P3 LCE5A RP11-365O16.5 SIX2 CFAP65
AC105402.3 AC013267.1 AC109829.1 PLGLB1 EEF1B2P7 RPL15P3 PRLH AXDND1 AC067940.1 AC125238.3 VPS26BP1 RP11-195C7.3 CCDC146 AC121251.1 PID1 RPL21P32 MTND4P26 RP4-612B18.3 IL18RAP CD247 AC092798.2 LIPT1 DHRS3 SNX18P4 RTP4
CLXN RP11-585F1.6 RP11-479F13.1 AC016700.6 COX6CP14 STAM2 SLC22A13 EVX2 AC008280.1 PPP1R21 RP11-426K3.1 AC064836.3 CTD-2248H3.1 AC110299.5 RP11-690I21.1 AC007279.2 ATP5MC2P3 RPSAP16 DUTP6 LIMS4 RP11-562I5.1 CISH RP11-395P16.1 CTSK AC140076.1
NLGN4Y AC006994.1 HSD17B7P1 TMEM37 IL18R1 AC017028.1 NXNL1 MTND5P35 RPL23AP36 MTCO1P17 THUMPD2 RP11-287D1.3 ECEL1P2 WDR48 RP11-46A10.8 TMEM169 MAP3K1 RPL39P18 ASS1P2 RPL23AP32 NT5C1B WIPF1 QTMAN AC105402.2 ZKSCAN7
DCLK3 ITGB8 PRR13P1 RP11-311B14.1 SPATA31H1 SLC26A9 TLR1 AC073410.1 EMCN MTND5P19 ARHGAP25 TBX19 MCEE AC009336.19 MTATP6P17 AC073415.2 MACC1 RP4-800M22.2 ZNF662 RPL18AP7 NHLH1 ST3GAL5 LIMS3 PUM2 AC011742.3
